# dendrite terminus

Organism: Bos taurus
Source: Gene Ontology annotations
Aspect: cellular component
Evidence codes: IBA biological aspect of ancestor; IEA electronic annotation

A structure at the distal end of a dendrite adapted to carry out a specific function, e.g. dendriole.

Genes annotated directly (4):
- GPR179 (G protein-coupled receptor 179): located in, IEA
- IFT20 (intraflagellar transport 20): located in, IEA
- IFT52 (intraflagellar transport 52): located in, IEA
- SLC32A1 (solute carrier family 32 member 1): is active in, IBA | located in, IEA

Further genes annotated to more specific terms (4):
- CALB2 (calbindin 2)
- COBL (cordon-bleu WH2 repeat protein)
- TAOK2 (TAO kinase 2)
- TRPC2 (transient receptor potential channel 2)

Identifier: GO:0044292
Synonyms: dendrite terminal; terminal specialization of a dendrite
Parent terms: is a cellular anatomical structure; part of dendrite
Child terms with annotated genes: dendriole (1); dendritic growth cone (2); dendritic knob (1)
